TG(22:0/20:4(5Z,8Z,11Z,14Z)/20:3n6)
Homo sapiens, Harmonizome dataset HMDB Metabolites of Enzymes

Link: http://www.hmdb.ca/metabolites/HMDB46744
Set type: metabolite
Association: protein-metabolite associations by manual literature curation
Measurement: association by literature curation

Genes (34):
- APOA1 (apolipoprotein A1)
- APOA4 (apolipoprotein A4)
- APOA5 (apolipoprotein A5)
- APOB (apolipoprotein B)
- APOC3 (apolipoprotein C3)
- APOE (apolipoprotein E)
- CD36 (CD36 molecule (CD36 blood group))
- CEL (carboxyl ester lipase)
- CES1 (carboxylesterase 1)
- CETP (cholesteryl ester transfer protein)
- CPT1A (carnitine palmitoyltransferase 1A)
- CPT1B (carnitine palmitoyltransferase 1B)
- CPT2 (carnitine palmitoyltransferase 2)
- DGAT1 (diacylglycerol O-acyltransferase 1)
- DGAT2 (diacylglycerol O-acyltransferase 2)
- LIPA (lipase A, lysosomal acid type)
- LIPC (lipase C, hepatic type)
- LIPE (lipase E, hormone sensitive type)
- LIPF (lipase F, gastric type)
- LIPG (lipase G, endothelial type)
- LPL (lipoprotein lipase)
- MGLL (monoglyceride lipase)
- MOGAT1 (monoacylglycerol O-acyltransferase 1)
- MOGAT2 (monoacylglycerol O-acyltransferase 2)
- MOGAT3 (monoacylglycerol O-acyltransferase 3)
- MTTP (microsomal triglyceride transfer protein)
- P4HB (prolyl 4-hydroxylase subunit beta)
- PLB1 (phospholipase B1)
- PNLIP (pancreatic lipase)
- PNLIPRP1 (pancreatic lipase related protein 1)
- PNLIPRP2 (pancreatic lipase related protein 2 (gene/pseudogene))
- PNPLA3 (patatin like domain 3, 1-acylglycerol-3-phosphate O-acyltransferase)
- PNPLA4 (patatin like domain 4, phospholipase and triacylglycerol lipase)
- SLC27A1 (solute carrier family 27 member 1)
